# melanosome lumen

Organism: Gallus gallus
Source: Gene Ontology annotations
Aspect: cellular component
Evidence codes: IEA electronic annotation

The volume enclosed by the melanosome membrane.

Genes annotated directly (1):
- PMEL (premelanosome protein): located in, IEA

Identifier: GO:0034493
Parent terms: is a cytoplasmic vesicle lumen; part of melanosome
